GO term: receptor-mediated endocytosis involved in cholesterol transport
Species: Sus scrofa
Database: Gene Ontology annotations
Description: A receptor-mediated endocytosis process involved in intracellular cholesterol transport.
Identifier: GO:0090118
Parent terms: is a receptor-mediated endocytosis; is a intracellular transport; part of intracellular cholesterol transport
Aspect: biological process
Evidence codes: IBA biological aspect of ancestor; IEA electronic annotation

Genes annotated directly (2):
- LDLR (low density lipoprotein receptor): involved in, IBA
- LDLRAP1 (low density lipoprotein receptor adaptor protein 1): involved in, IEA
